hypopituitarism
Mus musculus, Alliance of Genome Resources disease annotations

A pituitary gland disease characterized by the decreased secretion of one or more of the eight hormones normally produced by the pituitary gland.

Identifier: DOID:9406
Synonyms: adenohypophyseal hyposecretion; anterior pituitary hyposecretion syndrome; pituitary hormone deficiency; pituitary hypofunction; pituitary insufficiency
Parent terms: is a pituitary gland disease
Child terms with annotated genes: isolated growth hormone deficiency (12); developmental and epileptic encephalopathy 105 (1); adrenocorticotropic hormone deficiency (1); Culler-Jones syndrome (1); holoprosencephaly 9 (1); Schaaf-Yang syndrome (2); combined pituitary hormone deficiency (9)
Evidence codes: IEA electronic annotation; TAS traceable author statement

Associated genes (7):
- Eif2s3x (eukaryotic translation initiation factor 2, subunit 3, structural gene X-linked): implicated via orthology, IEA based on GCD11 (Sce)
- Eif2s3y (eukaryotic translation initiation factor 2, subunit 3, structural gene Y-linked): implicated via orthology, IEA based on GCD11 (Sce)
- Hesx1 (homeobox gene expressed in ES cells): implicated, TAS (Hesx1<tm1Icar>) PMID:9620767
- Lhx3 (LIM homeobox protein 3): implicated, TAS (Lhx3<tm1.1Sjr>) PMID:21149718
- Mthfr (methylenetetrahydrofolate reductase): implicated via orthology, IEA based on MTHFR (Hsa)
- Prop1 (paired like homeodomain factor 1): implicated, TAS (Prop1<df>) PMID:15459176; TAS (Prop1<df>) PMID:14173795; TAS (Prop1<df>) PMID:590190; 3 more | implicated via orthology, IEA based on PROP1 (Hsa)
- Smpd3 (sphingomyelin phosphodiesterase 3, neutral): implicated, TAS (Smpd3<tm1Wst>) PMID:15764706

Further genes annotated to more specific terms (22):
- Btk (Bruton agammaglobulinemia tyrosine kinase)
- Cyfip1 (cytoplasmic FMR1 interacting protein 1)
- Dna2 (DNA replication helicase/nuclease 2)
- Gh (growth hormone)
- Ghr (growth hormone receptor)
- Ghrh (growth hormone releasing hormone)
- Ghrhr (growth hormone releasing hormone receptor)
- Ghsr (growth hormone secretagogue receptor)
- Gli2 (GLI-Kruppel family member GLI2)
- Hid1 (HID1 domain containing)
- Igfals (insulin-like growth factor binding protein, acid labile subunit)
- Lhx4 (LIM homeobox protein 4)
- Magel2 (MAGE family member L2)
- Otx2 (orthodenticle homeobox 2)
- Pou1f1 (POU domain, class 1, transcription factor 1)
- Rnpc3 (RNA-binding region (RNP1, RRM) containing 3)
- Robo1 (roundabout guidance receptor 1)
- Sox1 (SRY (sex determining region Y)-box 1)
- Sox3 (SRY (sex determining region Y)-box 3)
- Spag17 (sperm associated antigen 17)
- Tbx19 (T-box 19)
- Tg (thyroglobulin)
